Gene list: gingival hypertrophy
Species: Homo sapiens
Database: Harmonizome dataset DISEASES Text-mining Gene-Disease Association Evidence Scores
Set type: disease
Association: gene-disease associations from automated text-mining of biomedical literature
Measurement: association by text-mining

Genes (25):
ANTXR2, RIN2, ABCC9, ANTXR1, NCAM1, CD7, HRAS, CLEC2A, IDUA, SLC17A5, NFAT5, CD19, CD68, MMP14, PLG, TNC, TNFSF13B, CABIN1, MPO, VWF, LMNA, FUT4, CD33, TIMP2, THPO
